Gene list: LINC01409
Species: Homo sapiens
Database: Enrichr library lncHUB lncRNA Co-Expression
Set type: genes whose expression correlates most with the named gene across public RNA-seq samples
Resource: https://amp.pharm.mssm.edu/lnchub/

Genes (100):
ADAM20, AGO3, ANKAR, ANKRD36, ANKRD36B, ANKRD61, ARL17A, ARL17B, ATAD2B, ATXN3, BAZ2B, BRWD1, BTBD18, C11orf65, C6orf163, CATSPER2, CCDC14, CCDC66, CD160, CEP295, CLHC1, DMTF1, DNAH14, EBLN2, GCNT7,
GDAP2, GJA9, GPR52, HMBOX1, INO80D, KMT2C, LRRC37A, LRRC37A2, MDM4, MYSM1, N4BP2L2, NBPF19, NKTR, NOTCH2NLA, NPIPB5, NPIPB6, NPIPB8, NPIPB9, OCLM, OGT, PHC3, PHIP, PNISR, POU5F2, RC3H1,
RNPC3, RPAP2, RSKR, SHPRH, SMG1, SPATA31G1, SPDYE1, SPDYE16, SPDYE2, SPDYE21, SPDYE2B, SPDYE5, SPDYE6, SPDYE9, SREK1, TAS2R13, TAS2R19, TAS2R20, TAS2R3, TAS2R30, TAS2R31, TAS2R4, TAS2R46, TAS2R50, TNRC6B,
TSSK4, TYW5, UBN2, USP34, USP45, VPS13B, VPS13C, WDPCP, WDR27, ZBTB37, ZNF141, ZNF26, ZNF451, ZNF460, ZNF493, ZNF518A, ZNF519, ZNF546, ZNF717, ZNF782, ZNF789, ZNF808, ZNF81, ZNF852, ZNF891
